microRNA set: NPCA1
Species: Homo sapiens
Database: miEAA, miRTarBase mature

microRNAs (6):
- hsa-miR-4708-5p
- hsa-miR-4433b-5p
- hsa-miR-6844
- hsa-miR-2355-3p
- hsa-miR-3160-5p
- hsa-miR-4646-3p
